nucleotide-excision repair factor 4 complex
Candida albicans SC5314, Gene Ontology annotations

One of several protein complexes involved in nucleotide-excision repair; possesses DNA damage recognition and DNA-dependent ATPase activities. In S. cerevisiae, it is composed of Rad7p and Rad16p.

Identifier: GO:0000113
Synonyms: NEF4 complex
Parent terms: is a nucleotide-excision repair complex
Aspect: cellular component
Evidence codes: IBA biological aspect of ancestor

Genes annotated directly (2):
- AMN1 (Amn1p): part of, IBA
- RAD7 (UV-damaged DNA-binding protein): part of, IBA
